Hr39 (Hormone receptor-like in 39)
Drosophila melanogaster, TFLink, small-scale evidence

Targets (3):
- ng1 (new glue 1): electrophoretic mobility shift assay [REDfly]; PMID 20965965, 9466931
- ftz (fushi tarazu): DNase I footprinting,inferred by curator [ORegAnno,REDfly]; PMID 8164672, 20965965, 26578589
- ng2 (new glue 2): electrophoretic mobility shift assay [REDfly]; PMID 20965965, 9466931
